SMAD4
Homo sapiens, Harmonizome dataset MotifMap Predicted Transcription Factor Targets

SMAD family member 4. This gene encodes a member of the Smad family of signal transduction proteins. Smad proteins are phosphorylated and activated by transmembrane serine-threonine receptor kinases in response to TGF-beta signaling. The product of this gene forms homomeric complexes and heteromeric complexes with other activated Smad proteins, which then accumulate in the nucleus and regulate the transcription of target genes. This protein binds to DNA and recognizes an 8-bp palindromic sequence (GTCTAGAC) called the Smad-binding element (SBE). The Smad proteins are subject to complex regulation by post-translational modifications. Mutations or deletions in this gene have been shown to result in pancreatic cancer, juvenile polyposis syndrome, and hereditary hemorrhagic telangiectasia syndrome. [provided by RefSeq, Oct 2009] (NCBI Entrez Gene Database, 4089)

Set type: transcription factor
Association: target gene-transcription factor associations predicted using known transcription factor binding site motifs
Measurement: association by computational motif search

Genes (9):
- AMD1 (adenosylmethionine decarboxylase 1)
- DRD2 (dopamine receptor D2)
- IGSF9B (immunoglobulin superfamily member 9B)
- PLCXD2 (phosphatidylinositol specific phospholipase C X domain containing 2)
- OTX1 (orthodenticle homeobox 1)
- DHX40 (DEAH-box helicase 40)
- CEP57 (centrosomal protein 57)
- NAV1 (neuron navigator 1)
- HCCAT5 (hepatocellular carcinoma associated transcript 5)
